Organism: Homo sapiens
Source: Harmonizome dataset InterPro Predicted Protein Domain Annotations
Set type: protein domain
Association: protein-protein domain associations by sequence similarity to domain signatures
Measurement: association by computational motif search

Genes (9):
L3MBTL3 SFMBT1 SCMH1 L3MBTL2 SCML2 L3MBTL1 MBTD1 L3MBTL4 SFMBT2

Gene list: Mbt repeat
Link: https://www.ebi.ac.uk/interpro/entry/IPR004092
